Organism: Homo sapiens
Source: Enrichr library DisGeNET
Set type: genes associated with a disease
Resource: https://www.disgenet.org

Genes (14):
- CLDN3 (claudin 3)
- DCTN3 (dynactin subunit 3)
- EIF4G1 (eukaryotic translation initiation factor 4 gamma 1)
- FANCG (FA complementation group G)
- IFNA1 (interferon alpha 1)
- IFNA13 (interferon alpha 13)
- IFNG (interferon gamma)
- IL15 (interleukin 15)
- IL2 (interleukin 2)
- IRF7 (interferon regulatory factor 7)
- ITGAV (integrin subunit alpha V)
- JMJD6 (jumonji domain containing 6, arginine demethylase and lysine hydroxylase)
- RIMS2 (regulating synaptic membrane exocytosis 2)
- VIM (vimentin)

Gene set: Foot-and-Mouth Disease
